Gene list: pronephric nephron development (GO:0039019)
Species: Danio rerio
Database: FishEnrichr library GO Biological Process GeneRIF Predicted zscore
Set type: genes predicted for the term from their co-expression with genes already linked to it

Genes (65):
dtl, micall2b, desi2, cnot8, hs3st4, cxcl18b, ccnb2, bmp7a, tcf21, cyp21a2, pth1a, pnrc2, dnaaf11, has2, sass6, cdt1, pxna, dnmt1, aurka, lnx2b, cdh1, mylipa, foxc1b, spry4, clcn2b,
fosab, tmprss4a, urb2, vegfaa, mtf1, smad7, uhrf1, nsmaf, cert1a, ccne1, ccnb1, jmjd6, amh, aicda, mul2, slc16a3b, kif7, egfra, jdp2b, cyp11a1.1, casp8, ncapd2, lpar2b, sox19b, ndr2,
sqstm1, mid1ip1l, med10, gdf3, calcrla, crispld2, micall2a, llgl1, pip5k1aa, bmb, gng2, klf4, plk1, gdnfa, tnpo2a
